Organism: Candida dubliniensis CD36
Source: Gene Ontology annotations
Aspect: biological process
Evidence codes: IEA electronic annotation

Genes annotated directly (2):
- CLN3 (cyclin): acts upstream of or within, IEA
- CCN1 (Ccn1p): acts upstream of or within, IEA

Further genes annotated to more specific terms (7):
- GCN2 (serine/threonine-protein kinase)
- GCN1 (Gcn1p)
- CDH1 (Cdh1p)
- TSC2 (Tsc2p)
- CDC28 (cyclin-dependent serine/threonine-protein kinase)
- TOR1 (phosphatidylinositol kinase-related protein kinase)
- PHO85 (cyclin-dependent serine/threonine-protein kinase)

GO term: regulation of G1/S transition of mitotic cell cycle
Any signaling pathway that modulates the activity of a cell cycle cyclin-dependent protein kinase to modulate the switch from G1 phase to S phase of the mitotic cell cycle.
Identifier: GO:2000045
Parent terms: is a regulation of mitotic cell cycle phase transition; is a regulation of cell cycle G1/S phase transition
Regulates: regulates G1/S transition of mitotic cell cycle
Child terms with annotated genes: positive regulation of G1/S transition of mitotic cell cycle (2); negative regulation of G1/S transition of mitotic cell cycle (5)
